transcription preinitiation complex
Aspergillus nidulans FGSC A4, Gene Ontology annotations

A protein-DNA complex composed of proteins binding promoter DNA to form the transcriptional preinitiation complex (PIC), the formation of which is a prerequisite for transcription.

Identifier: GO:0097550
Synonyms: DNA-templated transcriptional preinitiation complex; transcriptional pre-initiation complex; transcriptional preinitiation complex
Parent terms: is a protein-DNA complex
Aspect: cellular component
Evidence codes: IBA biological aspect of ancestor; IEA electronic annotation

Genes annotated directly (3):
- ANIA_03116 (transcription factor TFIIIB subunit BRF1): part of, IBA
- ANIA_04928 (transcription factor TFIIB): part of, IBA; IEA
- ANIA_08201 (TFIIH/NER complex ATPase/helicase subunit SSL2): part of, IBA
